PFOCR Pathways 2023
Organism: Homo sapiens
Source: Enrichr
Each entry lists genes read from a pathway figure of a published paper.

## PMC3329340 F3
Genes: MLST8, TSC2, TSC1, RICTOR, PDK1

## PMC3329953 F8
Genes: GSK3B, RHEB, MLST8, TSC2, TSC1, EEF2, MTOR

## PMC6386770 F1
Genes: BCL6, BCL2, JAK3, MTOR, JAK1

## PMC3201744 F1
Genes: TF, RASGRP1, EGFL7, CD4, TRF, CD70, DNMT1

## PMC3820238 F1
Genes: SMAD2, TF, LIMK1, TRF, SMAD7, SMAD6, NODAL

## PMC5387055 F3
Genes: MYC, AKT1, CD28, CTLA4, PLCG1, HIF1A, MTOR

## PMC3334516 F4
Genes: SMAD3, SMAD2, ROCK1, SMAD4, MMP2, MAPK1, LRG1

## PMC3334602 F7
Genes: PNP, NT5E, ADK, PNP2, ADA, APRT

## PMC5786286 F5
Genes: SRC, XIAP, SRF, BCL2, BAX, GRB2

## PMC3335376 F4
Genes: CASP9, BAD, BAX, CASP3, MTOR, BID

## PMC3128624 F6
Genes: MAFF, RELA, JUND, MAFG, FOS, DNAJB14, TP53

## PMC3335850 F1
Genes: TNFSF13, CFLAR, BCL2, BAX, FADD, BID

## PMC3335938 F1
Genes: BAD, AKT3, PI3, PTEN, BRAF, MTOR, MDM2

## PMC3337162 F2
Genes: RALBP1, RALB, RALA, RAC1, IQGAP1, RALGDS, VAV2, CDC42

## PMC6374451 F7
Genes: CDKN2A, PIK3R1, PIK3CA, CCNE2, CCNE1, CDK4, MET, IGF2BP3

## PMC4857136 F1
Genes: TF, STAT1, STAT2, TRF, FAS, TRADD, TRAF1, FADD

## PMC2469272 F2
Genes: MYD88, MAL, TRAF6, IRF3, TRAF3, IRF7, CD14, TLR4

## PMC4314580 F2
Genes: LYN, TRAF5, SYK, TRADD, TRAF1, TRAF3, TRAF2

## PMC3339894 F2
Genes: LIPE, TG, JUN, APC, IRS1, STAT3, CD44

## PMC3341446 F1
Genes: PTEN, TSC2, TSC1, PDK1, FOXO3

## PMC3341711 F1
Genes: SMAD3, SMAD2, TF, SMAD4, TRF, TGFBR1

## PMC3342334 F9
Genes: ARC, RHEB, TSC2, TSC1, PDK1

## PMC3342348 F1
Genes: MYD88, IRAK2, TOLLIP, TRAF6, IRAK4, TNF, TAB2, TAB1

## PMC3342586 F4
Genes: EDA, RPIA, MAL, CIT, PTS

## PMC3342643 F5
Genes: MYD88, GSK3B, TRAF6, IRAK1, IRAK4, PDK1

## PMC3343154 F3
Genes: XBP1, TRAF2, ATF6, CP, ATF4

## PMC3343703 F1
Genes: CPO, FECH, ALAD, MB, UROD, UROS

## PMC3344904 F1
Genes: STAT1, STAT2, IRF9, TYK2, IFNAR1, JAK1, IFNAR2

## PMC3346695 F2
Genes: GSK3B, BAD, FAS, BAX, PTEN, PDK1, FOXO1

## PMC3347034 F3
Genes: STAT1, STAT2, IRF9, TYK2, IFNAR1, JAK1, IFNAR2

## PMC3348384 F1
Genes: FUS, AGO2, NUCLEOLIN, DROSHA, EWSR1, DGCR8, RAN

## PMC3348846 F2
Genes: CXCL8, HMGB1, VCAM1, TLR4, ICAM1

## PMC3348964 F1
Genes: MOS, CYP2A6, CYP2A5, CYP2A4, WAS, CYP3A4, CYP2E1, CS

## PMC4939890 F2
Genes: BMP4, NOTCH1, BMP2, WNT3A, LRP5, SOX9, RUNX2

## PMC3349304 F6
Genes: MYD88, CD63, TRAF4, TRAF6, REL, VTN, C3

## PMC3350083 F1
Genes: TGFB1, LYN, SYK, CSK, FYN

## PMC3350990 F2
Genes: DPYSL2, DUSP3, DLG4, HSPA8, G3BP2, GNB2, DLAT

## PMC3351101 F2
Genes: MAGOH, EIF4B, ELF2, CTIF, ELF3, PABPN1, PDCD4, PABPC1

## PMC3351290 F10
Genes: EGF, STIM1, TRPC1, PDK1, EGFR

## PMC3351343 F6
Genes: SMAD2, TF, FUT8, TRF, MMP9, SMAD7

